GO term: acetolactate synthase regulator activity
Species: Escherichia coli K-12
Database: Gene Ontology annotations
Description: Binds to and modulates the activity of acetolactate synthase.
Identifier: GO:1990610
Parent terms: is a enzyme regulator activity
Aspect: molecular function
Evidence codes: IEA electronic annotation

Genes annotated directly (2):
- ilvH (acetolactate synthase/acetohydroxybutanoate synthase, regulatory subunit): enables, IEA
- ilvN (acetohydroxy acid synthase I subunit IlvN): enables, IEA
